Phenotype: cellular response to light stimulus
Species: Danio rerio
Database: ZFIN single-gene phenotypes, by affected structure or process
Description: Any process that results in a change in state or activity of a cell (in terms of movement, secretion, enzyme production, gene expression, etc.) as a result of a light stimulus, electromagnetic radiation of wavelengths classified as infrared, visible or ultraviolet light.
Identifier: GO:0071482
Parent terms: is a response to light stimulus; is a cellular response to radiation
Child terms with annotated genes: cellular response to light intensity (1)
Aspect: biological process

Genes whose perturbation gives this phenotype (3):
- celsr3 (cadherin, EGF LAG seven-pass G-type receptor 3): (increased intensity) celsr3<w65/+> + MO1-celsr3 (AB) ZDB-PUB-110823-11; (increased intensity) celsr3<w65/w65> (AB) ZDB-PUB-110823-11
- dscaml1 (DS cell adhesion molecule like 1): (disrupted) dscaml1<vt1/vt1> (AB/TL) ZDB-PUB-191108-5
- rax (retina and anterior neural fold homeobox): (disrupted) rx3<s399/s399> ZDB-PUB-140410-17

Further genes annotated to more specific terms (1):
- hrh3 (histamine receptor H3)
